Organism: Caenorhabditis elegans
Source: GTRD 18.06
Method: at least one ChIP-seq meta-cluster of the factor in the promoter, -1000 to +100 bp from the transcription start site

Bound genes (1532):
K03B8.18, F28H6.7, C12C8.t2, K01A12.5, sup-21, K11E4.t1, B0399.t11, tdpt-1, F49E7.t3, paqr-1, Y51H4A.t5, C28G1.9, F56F3.11, C48C5.t3, Y39B6A.3, C25F6.t2, W06B11.9, ZK970.t2, B0212.7, Y23H5B.10, K08B5.5, rpl-3, Y110A2AL.18, twk-13, T01B4.t3,
F17H10.t1, F55G7.t2, R148.3, C06B8.t1, T16D1.t1, Y53G8AM.8, ZK1127.6, 21ur-5223, spcs-3, K09C8.t1, C28G1.2, F10C1.t1, T04D3.t4, vig-1, T08B1.1, sls-2.9, C28A5.11, C06G1.11, T19B4.8, C26C6.12, K11H12.12, ZC449.10, C04A2.11, Y65A5A.t3, H06A10.t1,
M163.20, F25H5.9, K07A1.19, C28A5.t2, ZK154.t3, Y67D8A.7, R11B5.8, F42A10.t2, F43E12.6, K02C4.2, K07C10.5, K01G5.10, spe-48, C51F7.3, C47A10.t3, ZK380.t2, T10B10.t1, 21ur-2256, ain-1, cpr-9, F56F10.10, vps-37, F09B9.t2, 21ur-13202, F27D9.9,
21ur-10803, M163.t2, T13C5.6, F26E4.14, Y113G7B.t2, C50A2.t2, W06D12.9, D1073.2, ajm-1, Y113G7A.t2, C09B9.t1, ZK1067.t1, Y113G7A.t4, W06B11.7, Y15E3A.13, ZK970.10, spcs-2, twk-10, H08J11.11, F52C9.10, C14F11.29, K01A12.t5, cdc-48.1, T04F8.t1, B0399.t10,
Y7A9D.65, 21ur-13988, F25F6.4, F33C8.9, Y71H2AM.t1, T02G6.12, F47G6.t1, 21ur-6292, vab-10, W02G9.7, K11E4.10, F35A5.10, 21ur-3191, F22F1.t3, F43C9.5, mrg-1, F15A8.17, B0399.t2, rps-3A, epg-9, K11E4.t2, tpra-1, Y17G9B.5, srh-267, F45G2.12,
21ur-11355, C16D9.t3, K11H12.8, F33G12.t1, T10B9.11, T26C11.t1, Y43F4A.t1, F28F8.11, Y39B6A.5, Y92C3A.5, C27A12.t1, C03F11.t1, W02A11.t1, F55A11.11, ZK262.t1, F42H10.t1, C10G8.t1, T26E3.16, R11.t3, F22F1.t4, K10C8.5, 21ur-13979, F58D5.t1, 21ur-6465, 21ur-12745,
K02A4.t1, C44C11.t1, C54E10.t2, Y67D2.t4, W09G10.t2, C14F11.31, C16B8.t3, Y92C3A.t3, F56F4.t2, W09D6.t2, C41C4.11, 21ur-14678, R11B5.t3, F10C1.t2, T09B4.t1, Y38E10A.24, T19C4.t1, F08G5.21, ZC412.t1, M163.11, Y77E11A.19, ZC412.12, D1009.t2, C29F7.t1, Y71A12B.8,
F56F4.10, Y26G10.t3, K02A4.9, clpp-1, T08B2.13, R04E5.t3, Y104H12A.t1, B0399.t8, Y67D2.t2, F59A1.t1, C13B4.t1, R04D3.t3, 21ur-8844, ZK563.t1, srpr-2.2, H35N09.t1, W06G6.18, 21ur-11359, C16D9.12, T03E6.t1, F41D9.t1, Y40A1A.5, Y55F3BR.t1, F46G11.14, F56D12.t4,
F22B7.t2, 21ur-2888, Y66D12A.28, pph-5, C04E7.t1, Y38E10A.t1, nspc-17, rrn-4.12, K12H4.5, Y39B6A.43, Y7A9D.t2, C56G3.t1, C27A12.12, B0399.t12, F28F8.t1, K12H4.t1, ttc-7, Y53C12A.t1, F22B7.t3, F08G5.15, F55F3.t1, F23D12.t2, F14B4.4, Y4C6B.98, Y22D7AL.10,
T04A8.17, F08F1.19, Y17D7B.4, 21ur-5535, Y39B6A.81, ile-2, K09E9.1, sms-3, F10C1.17, K09C8.11, rga-2, F23A7.t1, C06B8.t3, T14G8.t1, Y23H5B.7, hrpl-1, F14H8.10, C52E12.8, ZK783.8, haf-6, W06D4.9, kvs-3, C52E12.t2, 21ur-12930, 21ur-4371,
C28G1.8, 21ur-5743, F22G12.t1, C29F7.9, clec-103, 21ur-15662, C47A10.t2, F14B4.t2, C42D8.14, F36D4.10, lgc-52, F22B7.t5, 21ur-10914, T28C12.t1, D1046.6, M01E10.5, C27A2.t1, pqn-71, K07C10.t1, 21ur-11574, W03C9.9, C14B9.13, K09A11.t1, M01E5.8, ftn-1,
T28B4.t1, T21B4.18, 21ur-3931, puf-9, dgat-2, T21B4.19, sup-33, B0399.t1, F18C5.t1, rpl-15, gcy-35, 21ur-4291, sor-3, 21ur-10291, Y66D12A.t1, ZC455.t1, mrck-1, C24H11.2, C02B4.t2, C42D8.t1, Y39G10AR.26, Y92C3A.9, Y7A9D.62, C11G10.t1, 21ur-9016,
F48E3.t1, Y22D7AL.t1, vha-9, C30E1.t1, Y4C6B.3, cbl-1, F45G2.t1, atp-1, C16H3.t1, 21ur-12759, linc-44, rfgp-1, B0285.t1, jmjd-3.3, C02B4.3, trap-2, F31F7.6, snt-6, C40C9.9, F49E7.4, gst-27, F19H8.6, F40E3.7, C14F11.16, F08G5.t3,
C54E10.3, K11E4.t5, H06A10.3, H17B01.t4, F52H2.10, cpf-2, F15G9.8, C54E10.t4, F59C12.4, C39D10.t2, F09B9.t1, F28F5.t1, C38C6.t1, F08G5.18, F55A11.10, F14H8.t1, C03A3.8, F11A1.11, F15D3.t1, B0285.16, C50A2.t1, C18A11.t2, C16C10.4, col-40, ndua-1,
21ur-6932, B0244.t2, W01D2.3, T19B4.9, C08E8.t3, 21ur-5629, 21ur-13268, T22A3.11, C11E4.8, T03G6.t1, Y97E10C.t1, F15G9.t2, Y59E1B.t2, anmt-2, Y39B6A.t10, F28H6.8, lido-13, srpr-3, Y73F8A.t4, pcrg-1, C04E7.7, T15B12.t1, F12F6.17, K11H3.t1, sup-7,
F02D10.11, ZK546.18, K11E4.11, F12D9.t6, T27A8.8, R01H5.2, F41A4.t1, Y54G2A.t2, BE0003N10.t5, F52H2.t2, C17D12.15, Y51H7BR.9, Y70C5A.5, T04C10.7, ZK678.t1, C44B7.15, T25E4.3, 21ur-2607, F54D8.7, T04D3.10, 21ur-2296, C06G1.t1, T04D3.t2, B0344.5, F48F5.6,
F52E10.t3, K11H12.13, Y43D4A.5, mir-66, C40C9.8, F22F1.t5, Y54G2A.t4, F17A2.t1, F02H6.t1, Y73B6BL.t1, C43G2.30, C35E7.t1, C02D4.8, cyp-43A1, Y51H4A.t3, C33G3.t2, C29F7.2, Y22D7AL.6, F31B12.6, 21ur-6749, M106.6, clc-24, cox-5B, F49C5.14, R12G8.3,
Y25C1A.6, K02E11.13, nduf-9, Y25C1A.t2, mir-65, bath-18, C39D10.17, Y40H7A.t2, Y38E10A.31, T06H11.18, ZK994.t3, K12H4.10, F33D11.14, Y43D4A.t2, C49A1.16, K11C4.7, chst-1, latd-1, egl-30, C25F9.t2, nduc-2, Y43F8A.8, F22F1.5, T28B4.14, mrpr-1,
C41C4.15, K04C2.t1, F32B4.t1, 21ur-14033, T04D3.5, ears-2, spig-12, T28D6.11, C14F11.14, K08E7.12, 21ur-6702, F29C4.t1, F42G2.t1, Y43F8A.t1, C10C6.8, C02D4.10, Y7A9D.t3, F12D9.t2, C06B8.15, F53F8.t1, R04D3.t2, T25E4.t1, C16C8.t2, Y71D11A.7, C14C10.8,
C03B1.16, C02D4.t1, C16D9.13, E03E2.t3, K04C2.t2, smg-2, T19C4.17, 21ur-4515, T09F5.t1, sls-1.4, T28D6.15, cept-2, 21ur-5640, par-2, C28A5.9, hsr-9, 21ur-12033, C15C6.t1, F09B9.7, Y113G7A.t3, ZC15.11, Y110A2AL.t2, C06A1.9, F54C9.12, Y113G7A.14,
linc-6, F22F1.6, F55G7.t1, ZK262.2, F12D9.7, Y43F4A.6, 21ur-773, Y59E1B.5, F12D9.t1, F22F1.9, Y49E10.t1, 21ur-10649, Y60A3A.23, F18G5.t1, B0344.t3, mel-46, F28H6.t5, nssp-13, Y92C3A.t2, cyc-2.1, M01E10.t1, F22F1.2, K05C4.7, F12D9.t4, B0523.6,
21ur-9109, Y65A5A.t1, R11.t1, F32A6.12, K01A12.t2, Y55F3BR.17, T28F2.t1, F35H8.10, H09I01.4, T14F9.13, sre-21, T14F9.t1, cox-6B, C47E8.t1, C25F9.t1, T24H7.6, ncs-5, T02E1.9, Y60A3A.t1, C17D12.5, Y82E9BR.t1, F42H10.10, C25F6.1, col-104, R12E2.17,
21ur-12135, B0244.t1, mir-1829.2, spgt-1, K12H6.10, C53C7.t1, C52E12.t1, F25F6.3, 21ur-3718, sls-2.1, H17B01.t3, lgc-11, K07A1.t1, F42D1.t1, F56F3.t1, F56F3.10, B0399.t13, B0491.t2, F25F6.2, Y43F8C.t6, F43C9.t1, F22B7.t1, C53C7.6, C36C9.t2, F33C8.7,
F47F6.15, 21ur-7385, Y73F8A.t1, F34H10.t1, C25F6.t4, sre-23, C16B8.t1, F47G6.6, Y62E10A.20, Y53F4B.48, C44C11.t2, F43E12.t1, 21ur-8258, Y37E11C.3, rnf-121, 21ur-789, ZK622.1, F44E7.5, mex-1, Y66D12A.29, C12C8.5, F19H8.t1, C13B4.5, dnj-29, 21ur-4078,
cyp-33D3, T22B2.9, F55A11.13, F15A8.19, C12C8.t3, W07G4.t1, mpz-3, H08J11.t4, F19H6.t1, T28D6.t1, Y43F8C.3, T10B10.13, F52E10.12, ddp-1, lim-8, C06E4.16, F59C12.9, rpr-1, 21ur-13318, T08A9.t1, jtr-1, F38G1.t2, ZK622.t1, R04D3.14, C17D12.t1,
K11H3.11, C16B8.t2, clec-2, T01B4.7, T26E3.13, F36H1.17, try-3, Y57G11C.t1, Y94H6A.t1, B0344.3, ZK262.17, F02D10.t2, znf-782, ZK154.t5, clec-115, F08F1.t1, 21ur-4999, C05D2.16, tasp-1, F22F1.t9, rte-1, F56C3.t1, Y70C5A.t1, K01A12.9, 21ur-12952,
W10G11.t1, T07D10.t1, rab-18, Y54G2A.70, C47A10.t1, T23F1.8, F18C5.13, R04E5.17, col-72, B0350.73, F56F4.t1, F08G2.13, 21ur-5470, F31B12.t1, F42F12.t1, usp-4, C12C8.t1, rgs-4, Y60A3A.32, F28F8.t3, tos-1, K05F1.6, T10B10.14, Y53G8B.t1, F31F7.5,
F28F8.t2, F14F7.t1, F42G2.9, R04E5.14, K01A12.t4, F11A1.t2, Y73F8A.1164, C18A11.13, R04F11.t1, ZK816.9, Y22D7AL.t6, ZK994.11, F56F11.t1, srab-12, ndua-2, T04C10.9, uncp-18, F40F9.14, T06H11.20, F52E10.7, nhr-41, nhr-255, F52H2.14, Y53G8B.t8, C16B8.3,
T25B6.t2, R01H5.t1, mir-229, R04D3.13, Y53G8B.t9, C44B7.t1, C48C5.t1, Y38E10A.22, F17H10.8, F02E11.t1, F08G5.t2, nssp-72, F47E1.t1, Y92H12A.8, C29F7.t3, kbp-4, 21ur-8265, ZK1067.10, C33A11.t1, R02E12.t1, rab-7, Y105C5A.t1, BE0003N10.t6, F49D11.t1, F08G2.5,
C09B9.80, B0212.t1, C33G3.12, F02E8.4, 21ur-12501, Y65A5A.1, F55F3.6, T09B4.t2, F56F10.t1, C53C7.t3, C04A11.t1, 21ur-15409, Y6B3B.12, 21ur-753, C04A2.t1, B0344.t2, T09B4.19, Y40H7A.310, fce-2, K02C4.8, Y73F8A.t3, mom-1, Y15E3A.11, W02H3.t1, B0399.t14,
Y38F2AR.14, mdt-9, H35N09.3, npp-8, ZC132.t1, sre-1, ZK484.10, fbxb-100, F12F6.11, H04D03.5, R04E5.t2, Y119D3B.t1, F59C12.11, T10B9.12, C54E10.t6, Y51A2B.t2, T06C12.16, C56G3.3, W09D6.t1, Y53C12A.12, K02B12.t1, ifet-1, cutl-23, Y77E11A.7, Y65A5A.26,
nmad-1, atx-2, T23F1.9, C16A11.2, Y37A1B.t1, trm-61A, pygl-1, sls-1.9, rte-3, R160.11, W03G11.t1, F21A3.t2, srz-58, ecps-1, ZC132.10, clc-26, D1046.t1, spp-26, C56G7.4, rtw-6, C18A11.t1, T22F3.t3, ZK822.t1, hxk-2, T28D6.10,
tre-1, F56D12.t3, Y75B12B.12, 21ur-7052, D1009.7, col-185, C08G5.7, T25E4.1, Y39G10AR.24, F42A10.t1, C25F6.6, ZK622.8, C16D9.t4, ZK484.9, C04G6.12, F44A2.t1, C51F7.4, C03A3.t1, Y22D7AL.7, F46G11.t1, F15A8.t2, R11B5.3, C14B4.2, Y53G8B.3, C52G5.t1,
F39F10.2, H35N09.t2, Y22D7AL.t4, C06G1.15, Y55F3BR.6, C12C8.t4, B0399.t7, ZK380.4, 21ur-7009, F38E9.10, egg-5, elmd-1, ZK899.9, F30H5.4, cox-6A, 21ur-5218, F33D11.t2, 21ur-5858, mcrs-1, ccdc-47, 21ur-1525, F46G11.19, Y43F4A.t2, Y71F9AM.7, ZK994.9,
K08H2.t1, F59C12.10, W02G9.9, srz-57, K02E2.15, Y57G11B.4, T28F2.1, 21ur-10941, B0350.t1, W02G9.t2, B0228.t1, fbxa-46, dad-1, F57B10.17, F29C4.12, mma-1, R11B5.12, C04C11.8, K10C8.t1, ZK563.8, 21ur-4788, Y22D7AL.17, B0491.t1, Y40C5A.16, C14B9.14,
K11E4.t6, K04A8.t2, T03F7.8, C05D2.17, Y81B9A.1, Y116F11A.8, R04E5.13, R04A9.t1, mir-8189, irld-50, mir-51, Y59C2A.2, Y113G7A.21, W05B2.8, F22F1.t1, Y55F3BR.16, BE0003N10.t4, F08G5.3, K02E2.1, K11E4.7, ZK678.11, twk-21, D1009.t1, clec-114, fut-4,
cdk-9, Y116F11A.t1, F22F1.7, F42G2.10, ZK994.7, rte-4, fbxl-2, 21ur-5375, Y54G2A.44, K11H3.9, Y80D3A.t1, C05E7.t3, pars-2, kcnl-1, F49C5.15, mir-58.1, K02E11.t1, rte-2, Y54G2A.76, C39D10.1, R148.t4, T22F3.t4, nas-10, spc-1, F56F4.11,
C39D10.t1, C17D12.10, vab-19, Y43D4A.t1, C06G1.t4, Y69H2.t1, F27E11.t1, K08E7.11, C16D9.14, Y113G7A.t1, F22B7.15, Y38E10A.t3, ZK970.t3, B0395.t1, 21ur-7544, F59A1.t8, srpr-2.1, T22F3.t1, F21C3.t1, F32B4.8, C05G6.t1, Y119D3B.24, stn-2, W07G4.10, mrpl-23,
K02D7.t1, 21ur-6489, K06A4.t1, C40H5.13, rrn-4.8, dhs-8, C41C4.9, Y67D2.t3, mtss-1, ZK970.t1, T07H6.t1, W01C9.6, plrg-1, F49E7.t1, C10G8.9, F41D9.t3, ZK970.t4, W09G10.t1, W05B2.13, 21ur-6893, T01B4.t2, ZK899.t1, pbrm-1, 21ur-8627, ZK380.2,
21ur-1058, Y71A12B.24, Y53G8B.2, Y43F8C.18, B0491.11, irld-49, T27A3.9, ins-39, Y41D4B.4, ZK622.6, 21ur-12218, F49E7.t2, R04E5.t6, hsp-1, ZK154.t2, F41D9.6, C16H3.6, Y66A7AL.1, K02D3.5, Y38H6A.10, ZK380.t1, W06D4.t1, T21B4.t1, C26G2.7, F28F8.t4,
T04D3.t1, K08B5.4, C53B7.8, C18H7.16, W05G11.7, F49E7.3, Y53G8B.t4, tyr-3, W01D2.9, Y39E4B.6, swsn-3, nhr-170, T10B10.t2, Y105C5A.1276, Y51A2D.32, Y57A10B.8, F11H8.t1, Y51H7BR.t1, C48C5.t2, C44C11.6, F14F7.6, F14B8.t1, 21ur-9582, aqp-9, Y104H12A.t2,
21ur-8352, ZK228.t1, Y53G8B.t5, ZK507.t1, M02F4.t1, mlcd-1, F36D4.t2, F25F6.t1, W08G11.6, F39B1.t1, C04F2.t1, C28A5.7, T07D10.12, T26E3.4, pkd-2, C48C5.6, C15C6.5, rtw-5, F52E10.9, F13G11.t1, sls-2.4, Y40C5A.17, F11A10.9, C29F7.t2, mir-4806,
C14F11.t1, srh-269, Y65A5A.25, T23F1.t2, K05C4.2, rps-19, C43G2.t1, F49D11.12, sup-5, tfg-1, Y7A5A.t3, 21ur-90, pab-2, Y75B12B.11, 21ur-14618, H09I01.2, 21ur-1888, F12D9.13, mig-22, T01C1.t1, sup-28, F09E10.13, F31E9.t1, mir-4936, 21ur-14207,
K04C2.t3, ZC455.14, Y105C5B.t4, T03E6.13, F44E5.5, C47C12.8, ceh-2, ZK970.11, shc-3, K08B5.t2, W06G6.t2, Y116F11A.9, C40H5.t1, T01B4.t1, F22F1.8, ceh-43, F49E2.t1, C56G7.t1, C06G1.t3, Y38H6A.t1, F38E9.t2, 21ur-2152, F43E12.1, F33D11.t1, Y110A2AL.t1,
F18G5.t2, Y113G7A.t5, Y40H7A.308, Y43F8C.22, T06H11.17, 21ur-8015, hrpr-1, ZK265.10, spp-13, Y57A10B.t1, F54C9.14, C06E4.t1, B0399.t15, Y54G2A.65, K02E7.t1, Y113G7B.15, Y39A1A.29, Y82E9BR.3, T02G6.t1, F46G11.t2, C02B4.8, hach-1, C17D12.t2, C37A5.12, K02A4.4,
R04D3.t5, ndx-1, Y57G7A.1, fbxb-58, C37A5.t1, 21ur-356, Y69A2AR.38, K08B5.t1, C53C7.t2, F02D10.14, E01H11.t1, C27A2.10, F22F1.t7, F28F8.12, Y57G11B.t1, F41D9.t2, C38C6.9, rrn-4.13, C02F12.t1, twk-5, T21H8.t1, ZK154.8, H41C03.3, K06G5.6, T06H11.t1,
F49C5.t4, C35B1.t1, C06G1.t2, F15A8.t1, D1046.11, C28A5.t1, H08J11.13, iff-2, Y40A1A.3, rte-5, C16H3.7, R04E5.16, Y7A9D.66, idhg-1, R12G8.1, 21ur-15031, C11E4.t1, F41D9.15, K08E7.t1, rsr-1, F32E10.10, Y22D7AL.t3, 21ur-15676, W06G6.20, ZK783.t1,
F53F8.10, F52C9.t1, rpl-35, 21ur-11678, Y67D8A.6, F52E10.t5, C49A1.17, F31B12.3, K04C2.11, Y54G2A.t5, C14F11.26, W03C9.11, T04F8.15, C28G1.t1, 21ur-3160, F01G12.15, ZK899.10, Y39A1A.t1, C49F5.t1, Y25C1A.8, flp-23, C24H11.13, T18D3.t1, C17D12.t3, C37A5.7,
eya-1, T14B4.t1, C12C8.t6, Y39B6A.70, T08A9.15, T22F3.t2, fip-1, F59C12.7, C17C3.22, hsp-60, 21ur-6576, ZK154.6, tmed-10, sup-24, C44B7.11, F47F6.13, Y39B6A.t9, ZK678.t2, T23H4.t1, Y67D2.t1, C40C9.t2, F58F6.t2, C14B9.t1, C54E10.6, F10C1.16,
Y22D7AR.t1, M02F4.12, F28H6.t1, K01A11.t1, pqn-94, M01E5.t1, B0495.9, 21ur-6928, F57F5.t1, Y4C6B.t1, H08J11.t3, F56D12.t2, T04C10.8, Y65A5A.t2, F08G5.t1, F52E10.t4, F52D2.14, H35N09.2, T07H6.t2, Y54G2A.45, Y105C5B.1415, F52E10.10, ZK1321.4, mir-253, C34C12.9,
F01G12.t1, Y7A9D.t1, F33D11.15, F46G11.11, R11B5.11, K11C4.6, gfi-3, B0244.t3, srh-233, F49C5.t2, Y7A5A.t2, K11E4.9, K10H10.14, ZC412.t2, F23D12.t1, Y38H6A.4, Y25C1A.t1, F35A5.t1, C28A5.t3, F26D10.23, E03E2.t1, T19C4.19, C46C2.8, mir-4812, F21A3.10,
rrn-4.7, F59C12.t2, K02E2.t1, R11.t2, Y105C5B.t1, F25F6.t2, C27H5.9, Y73F8A.1165, F14B6.t2, T28D6.13, K05G3.t1, srpr-1.2, F14B4.t1, 21ur-4616, C06E4.20, Y60A3A.t2, ZK622.4, C28A5.10, W09G10.t3, C54E10.t3, F15B9.t1, 21ur-13029, F28H6.9, F15G9.t1, C01C4.5,
B0393.10, T22F7.t1, 21ur-2298, 21ur-12097, 21ur-9042, Y59A8B.t4, Y73B6BL.283, Y73F8A.1171, F55G7.6, F34H10.7, mdt-22, C26G2.t1, F28H6.t2, T08B2.t1, 21ur-6416, T22A3.t1, C12C8.t5, C49A1.14, W10G11.t2, T21H8.7, R04E5.t5, F46F11.12, F42F12.14, F12D9.t3, T10B9.t1,
21ur-1894, sls-2.2, T03F7.14, C18D4.t1, C16D9.t2, spe-9, C54E10.t1, M57.t1, 21ur-13738, gcy-33, rocf-1, 21ur-6092, F49D11.t2, K03H6.t1, F02H6.72, F59A1.t2, Y37A1B.334, R12G8.4, C40C9.6, F45H7.t1, ncx-1, anr-50, 21ur-10279, 21ur-4843, C39D10.14,
C17D12.8, Y69A2AR.t2, K10H10.11, F38E9.8, C16D9.11, 21ur-12279, 21ur-12485, E04F6.6, mir-64, C16C8.t1, C52E12.t3, B0513.t1, K04A8.t3, Y55F3BR.9, W02G9.t1, Y65A5A.t4, cogc-3, ZK678.t5, T04D3.t3, Y4C6B.t2, F02D10.12, F56D12.t1, F13G11.145, F22F1.10, F54D10.5,
T28D6.t2, Y53C10A.17, Y92H12A.t1, C14B9.t2, C11G10.3, F57F5.7, C47A10.t4, idpp-5, T25B6.10, F14B6.t1, C02B4.t1, 21ur-13429, C27H6.5, Y82E9BR.30, R166.7, srd-44, F47G4.13, F38E11.14, C28A5.12, txt-8, Y49E10.32, ZK816.3, F28H6.t6, F58F6.t1, K03H6.9,
lsy-13, nep-26, cpg-24, M01E10.t2, 21ur-12638, Y51H4A.t4, C40C9.t1, rpl-18A, rps-28, Y7A9D.64, K01A11.6, F11A1.t1, F44E7.13, F26E4.16, 21ur-3653, serp-1.1, E03E2.2, Y47D3A.32, sec-15, K04C2.10, Y59A8B.24, Y49A3A.4, 21ur-15447, Y82E9BR.27, 21ur-13751,
Y7A9D.63, oac-1, W03C9.t1, wrt-3, C03F11.4, F15G9.9, K02A4.t2, K10G6.8, B0395.10, T06H11.t2, K06A4.13, C25F6.t3, F22F1.t6, R144.16, Y43F8C.t7, 21ur-14944, K11E4.t3, F59C12.t3, sri-5, K11H3.t2, fld-1, C25F6.23, F10C1.18, ZK154.t4, Y53C10A.18,
F41D9.t4, Y41D4B.6, drap-1, 21ur-9818, lev-9, ZC412.5, fbxc-44, Y54G2A.t3, F59A1.t6, F15B9.14, T01B4.6, F44E5.4, K03B8.t1, 21ur-14503, F42H10.17, 21ur-13723, C06B8.t2, K02D3.4, T27A3.12, R11B5.t2, F41A4.3, F55F3.8, 21ur-5867, F55F3.t2, 21ur-14051,
R11B5.t1, mrps-28, ints-4, F44A2.10, Y51A2B.2, F44A2.13, F32A6.t1, F28H6.t3, epn-1, Y26G10.t2, Y39A3B.t1, F12D9.5, ZC449.t1, F35H8.t1, Y46E12A.11, Y69A2AR.41, Y22D7AL.t5, B0334.12, K02D7.8, pgp-9, C37A2.t1, D1073.3, clec-126, Y37B11A.5, F27E11.6,
ZK643.9, Y7A5A.19, 21ur-5279, K09E9.5, aat-3, Y71H2AM.20, F52H2.t1, F22B7.16, F36D4.4, ZK816.8, 21ur-5229, F39B1.5, 21ur-4073, 21ur-10560, F42A10.12, linc-75, M02F4.t2, twf-2, ZK994.t2, 21ur-1139, K02B12.11, H08J11.t5, F47E1.13, T01C1.9, Y22D7AL.t2,
Y66A7AL.3, F12D9.18, W03C9.5, C24H11.t1, W05B2.2, 21ur-7265, Y43F4A.5

Factor: tftc-3 (TPR_REGION domain-containing protein)
